# dynein heavy chain binding

Organism: Dictyostelium discoideum
Source: Gene Ontology annotations
Aspect: molecular function
Evidence codes: IBA biological aspect of ancestor; IMP mutant phenotype; IPI physical interaction

Binding to a heavy chain of the dynein complex.

Genes annotated directly (3):
- dicA (cytoplasmic dynein intermediate chain): enables, IPI with dhcA PMID:10336435; IMP PMID:10601339; IBA
- dync1li1 (dynein light intermediate chain): enables, IBA
- lis1 (WD40 repeat-containing protein): enables, IPI with dhcA PMID:15800059

Identifier: GO:0045504
Parent terms: is a protein binding
